Gene set: AP ISGHI CILSPECIFIC
Species: Homo sapiens
Database: Enrichr library Enrichr Users Contributed Lists 2020
Set type: gene lists contributed by users
Resource: https://maayanlab.cloud/Enrichr

Genes (100):
- ADAM28 (ADAM metallopeptidase domain 28)
- ALPK3 (alpha kinase 3)
- APOL1 (apolipoprotein L1)
- APOL2 (apolipoprotein L2)
- APOL6 (apolipoprotein L6)
- AQP7 (aquaporin 7)
- AQP7B (aquaporin 7B)
- AQP7P3 (aquaporin 7 pseudogene 3)
- BATF2 (basic leucine zipper ATF-like transcription factor 2)
- BCAT1 (branched chain amino acid transaminase 1)
- BICC1 (BicC family RNA binding protein 1)
- CDC25B (cell division cycle 25B)
- CDKN1A (cyclin dependent kinase inhibitor 1A)
- CMPK2 (cytidine/uridine monophosphate kinase 2)
- COX6B2 (cytochrome c oxidase subunit 6B2)
- COXFA4L2 (cytochrome c oxidase hypoxia associated subunit FA4L2)
- CRLF1 (cytokine receptor like factor 1)
- CXCL1 (C-X-C motif chemokine ligand 1)
- CXCL2 (C-X-C motif chemokine ligand 2)
- CXCL3 (C-X-C motif chemokine ligand 3)
- DDX60 (DExD/H-box helicase 60)
- DTX3L (deltex E3 ubiquitin ligase 3L)
- EIF2AK2 (eukaryotic translation initiation factor 2 alpha kinase 2)
- EPSTI1 (epithelial stromal interaction 1)
- FANCA (FA complementation group A)
- GBP5 (guanylate binding protein 5)
- GYS2 (glycogen synthase 2)
- HDAC9 (histone deacetylase 9)
- HELZ2 (helicase with zinc finger 2)
- HERC6 (HECT and RLD domain containing E3 ubiquitin protein ligase family member 6)
- HSH2D (hematopoietic SH2 domain containing)
- ID3 (inhibitor of DNA binding 3)
- IER5 (immediate early response 5)
- IFI27 (interferon alpha inducible protein 27)
- IFI27L1 (interferon alpha inducible protein 27 like 1)
- IFI27L2 (interferon alpha inducible protein 27 like 2)
- IFI44 (interferon induced protein 44)
- IFI44L (interferon induced protein 44 like)
- IFIH1 (interferon induced with helicase C domain 1)
- IFIT1 (interferon induced protein with tetratricopeptide repeats 1)
- IFIT1B (interferon induced protein with tetratricopeptide repeats 1B)
- IFIT2 (interferon induced protein with tetratricopeptide repeats 2)
- IFIT3 (interferon induced protein with tetratricopeptide repeats 3)
- IFITM1 (interferon induced transmembrane protein 1)
- IFITM3 (interferon induced transmembrane protein 3)
- IGFBP3 (insulin like growth factor binding protein 3)
- IGFBP4 (insulin like growth factor binding protein 4)
- INPP4B (inositol polyphosphate-4-phosphatase type II B)
- IRF7 (interferon regulatory factor 7)
- ISG15 (ISG15 ubiquitin like modifier)
- ISG20 (interferon stimulated exonuclease gene 20)
- KLF2 (KLF transcription factor 2)
- KRT23 (keratin 23)
- KRT4 (keratin 4)
- KRT7 (keratin 7)
- LAMP3 (lysosome associated membrane protein 3)
- LAP3 (leucine aminopeptidase 3)
- LTBP1 (latent transforming growth factor beta binding protein 1)
- MEX3B (mex-3 RNA binding family member B)
- MFSD2A (MFSD2 lysolipid transporter A, lysophospholipid)
- MICAL2 (microtubule associated monooxygenase, calponin and LIM domain containing 2)
- MT1X (metallothionein 1X)
- MT2A (metallothionein 2A)
- MX1 (MX dynamin like GTPase 1)
- MX2 (MX dynamin like GTPase 2)
- NCF2 (neutrophil cytosolic factor 2)
- OAS1 (2'-5'-oligoadenylate synthetase 1)
- OAS2 (2'-5'-oligoadenylate synthetase 2)
- OAS3 (2'-5'-oligoadenylate synthetase 3)
- OASL (2'-5'-oligoadenylate synthetase like)
- PARP12 (poly(ADP-ribose) polymerase family member 12)
- PARP14 (poly(ADP-ribose) polymerase family member 14)
- PARP9 (poly(ADP-ribose) polymerase family member 9)
- PGF (placental growth factor)
- PLPPR3 (phospholipid phosphatase related 3)
- PLSCR1 (phospholipid scramblase 1)
- PRRX2 (paired related homeobox 2)
- PTGES (prostaglandin E synthase)
- RAB11FIP1 (RAB11 family interacting protein 1)
- RSAD2 (radical S-adenosyl methionine domain containing 2)
- SAA1 (serum amyloid A1)
- SAA2 (serum amyloid A2)
- SAA4 (serum amyloid A4, constitutive)
- SAMD9L (sterile alpha motif domain containing 9 like)
- SECTM1 (secreted and transmembrane 1)
- SHC3 (SHC adaptor protein 3)
- SLC15A3 (solute carrier family 15 member 3)
- SMPD3 (sphingomyelin phosphodiesterase 3)
- SOX9 (SRY-box transcription factor 9)
- SP110 (SP110 nuclear body protein)
- STAT1 (signal transducer and activator of transcription 1)
- STAT2 (signal transducer and activator of transcription 2)
- TAT (tyrosine aminotransferase)
- ULBP1 (UL16 binding protein 1)
- ULBP2 (UL16 binding protein 2)
- ULBP3 (UL16 binding protein 3)
- USP18 (ubiquitin specific peptidase 18)
- USP41P (ubiquitin specific peptidase 41, pseudogene)
- VNN1 (vanin 1)
- XAF1 (XIAP associated factor 1)
